daf-3
Caenorhabditis elegans, WormEnrichr library PPI Hubs BioGRID 2018

Set type: interaction partners of the named gene

Genes (13):
swsn-1, lap-1, rpl-24, sma-3, cpt-5, eef-2, C39D10.7, fath-1, daf-5, ufm-1, scrm-1, ant-1.1, arf-1
